# cholesterol 24-hydroxylase activity

Organism: Bos taurus
Source: Gene Ontology annotations
Aspect: molecular function
Evidence codes: IEA electronic annotation

Catalysis of the reaction: cholesterol + H+ + NADPH + O2 = (24S)-24-hydroxycholesterol + H2O + NADP+.

Genes annotated directly (1):
- CYP46A1 (cytochrome P450 family 46 subfamily A member 1): enables, IEA

Identifier: GO:0033781
Parent terms: is a oxidoreductase activity, acting on paired donors, with incorporation or reduction of molecular oxygen, reduced flavin or flavoprotein as one donor, and incorporation of one atom of oxygen
